# ZNF691 (zinc finger protein 691)

Organism: Homo sapiens
Source: ChEA3, GTEx co-expression library
Content: the 300 genes whose expression follows the factor's most closely across GTEx samples

Co-expressed genes (300):
CDPF1 ORAI3 OMA1 WDR5B MTO1 ZNF564 BCDIN3D TTC31 OCEL1 CHTF8 SWSAP1 TEFM CCS LIPT1 KCTD21-AS1 LINC01569 APBA3 TMCO6 ZNF780A SMUG1 KIN ZC3H10 MRPL53 DDTL BCS1L
GALT HSCB TIRAP ZNF619 SLC25A38 THAP3 ASB16-AS1 CCDC142 LMAN2L ZKSCAN3 TAPT1-AS1 NBR2 ZNF684 ALG12 PCTP TMEM161A ACBD4 ZCCHC9 ZKSCAN7 METTL18 HMGCL TRMT10B TTI1 DHRSX TRIM27
TMEM186 VESTAR OXER1 PCGF1 NIT1 BOLA1 NME6 ZSWIM3 ZBTB3 POP5 C14orf93 C1RL-AS1 OGFR-AS1 MTG2 OGG1 MED11 WDCP GHRLOS NUDT16L2P RRP8 ZNF511 DCPS MTHFS PUS10 C2orf68
MED18 MTERF1 TMEM218 CTU1 RWDD3 ZSWIM1 TMEM187 C10orf143 METTL25B ECHDC2 LYG1 UBA6-DT CIAO2A SMCO4 VIPAS39 NUDT13 ARAF ACOX2 ACAD10 TRIM68 LYSMD1 MPLKIP ZNF174 PIGBOS1 LBX2-AS1
CARS2 ZNF234 HEMK1 PARP16 PGBD2 SYS1 FPGT SPRYD4 DHTKD1 RFNG ASTE1 ELAC1 GTF2IRD2B GMPR2 GALK1 ZNF490 PHKA2 ZNF764 TMEM60 POLD4 MED20 CTDSP1 ZNF830 CCDC174 PUS3
SUOX TGDS ZNF319 ZNF79 DRG2 DM1-AS ZNF763 WDR73 JMJD4 HELQ ZNF641 IL27 ZMAT5 LAMTOR2 TAF8 GCDH FASTKD3 ZGPAT GMPPA LINC00910 PHYKPL ZNF701 DPM3 THAP1 BLOC1S5
C1RL INTS4 TCEANC NEK9 ELOA-AS1 ANAPC16 TMED1 RAB30-DT SKIC2 COMMD5 ALKBH1 RBCK1 MRPS31 ZNF225 ACAA1 CCDC71 TTI2 WDR83OS MITD1 ACTMAP COA4 MUS81 NKAP POLM ZNF282
C8orf82 NRDE2 TUBD1 MIS12 SHFL ETFBKMT FSAF1 RNF167 ACSF3 SCYL3 SDF2 ZNHIT1 MTHFSD C1orf174 ZNF799 GIN1 LBX2 EIF2D ZBTB48 GSDMD RNASEL TRIM21 ZNF787 TMUB1 RBM45
TEPSIN ZNF557 KCTD21 SDHAF2 GEMIN7 ZSCAN16 ERCC6L2-AS1 LYRM1 FAM111A-DT SLC17A9 IGFLR1 DHRS4L2 CLK2 ZNF480 LYSET ZSCAN32 CCDC125 MED22 GDPGP1 GTF2IRD2 CDC26 FXN ARRDC1-AS1 LPAL2 GHDC
SIX5 EXOSC1 CKMT2-AS1 MRPL11 IRF2 YIPF1 ZNF747 PARS2 ZNF443 ZNF526 NAIF1 JPX DTX3L FUOM LRP5L DEXI SLC25A42 INTS6-AS1 TFB1M GRHPR BCL2L12 PCBD1 SAT2 HISLA KDM8
RBM23 FAM185A LINC02362 SLC29A3 MAIP1 FBXL9P TRIM5 PAM16 NUBP2 STK16 GCGR SEPHS2 ZNF75D NUBP1 ZNF674 SPG21 LENG1 GCKR QNG1 MSRB1 GLYCTK RCBTB2 FAM174C ZNF616 METAP1D
C3P1 GNL1 APOC2 C1orf50 NMI RFXANK ABCG5 INTS15 TAF6L HAAO MTARC2 ST6GAL1 PARP10 LCAT RAB11B-AS1 ATP6V0E1 PPP3CB-AS1 SLC25A20 SURF1 TICAM2 PBX2 AAAS BHMT2 CAMSAP2 ZSCAN22
